pyridoxal biosynthetic process
Candidozyma auris, Gene Ontology annotations

The chemical reactions and pathways resulting in the formation of 3-hydroxy-5-(hydroxymethyl)-2-methyl-4-pyridinecarboxaldehyde, one of the vitamin B6 compounds.

Identifier: GO:0042821
Synonyms: pyridoxal anabolism; pyridoxal biosynthesis; pyridoxal formation; pyridoxal synthesis
Parent terms: is a pyridoxal metabolic process; is a vitamin B6 biosynthetic process; is a aldehyde biosynthetic process
Aspect: biological process
Evidence codes: IEA electronic annotation

Genes annotated directly (1):
- B9J08_004496: acts upstream of or within, IEA
